Organism: Mus musculus
Source: miEAA, NPInter mature

microRNAs (24):
- mmu-miR-106a-5p
- mmu-miR-106b-3p
- mmu-miR-130a-3p
- mmu-miR-130b-3p
- mmu-miR-130c
- mmu-miR-148a-3p
- mmu-miR-148b-3p
- mmu-miR-152-3p
- mmu-miR-17-3p
- mmu-miR-1931
- mmu-miR-20a-3p
- mmu-miR-20b-3p
- mmu-miR-291b-3p
- mmu-miR-301a-3p
- mmu-miR-301b-3p
- mmu-miR-302b-3p
- mmu-miR-302d-3p
- mmu-miR-328-3p
- mmu-miR-6341
- mmu-miR-6383
- mmu-miR-6389
- mmu-miR-6395
- mmu-miR-721
- mmu-miR-93-3p

microRNA set: Map3k9
